# amyotrophic lateral sclerosis type 18

Organism: Rattus norvegicus
Source: Rat Genome Database disease ontology annotations
Evidence codes: ISO sequence orthology

An amyotrophic lateral sclerosis that has material basis in mutation in the PFN1 gene on chromosome 17.

Genes annotated directly (1):
- Pfn1 (profilin 1): ISO from OMIM; ISO from ClinVar PMID:22801503

Identifier: DOID:0060209
Synonyms: ALS18; amyotrophic lateral sclerosis 18; PFN1-RELATED CONDITION
Parent terms: is a amyotrophic lateral sclerosis
